Organism: Gallus gallus
Source: Gene Ontology annotations
Aspect: cellular component
Evidence codes: IBA biological aspect of ancestor; IEA electronic annotation

Genes annotated directly (4):
- CTNNB1 (catenin beta 1): part of, IEA
- CBL (Cbl proto-oncogene): part of, IEA
- CTNNA1 (catenin alpha 1): part of, IEA
- CDH1 (cadherin 1): part of, IBA; IEA

GO term: flotillin complex
A protein complex that contains flotillin-1 and flotillin-2, and may contain associated proteins. Flotillins associate into membrane microdomains resembling caveolae.
Identifier: GO:0016600
Parent terms: is a plasma membrane protein complex; part of caveola
